Pathway: Histidinemia
Species: Mus musculus
Database: PathWhiz, Enrichment Map gene sets
Identifier: PW000113
Note: members projected from human orthologs

Genes (17):
- Aldh2 (aldehyde dehydrogenase 2, mitochondrial)
- Aldh3a1 (aldehyde dehydrogenase family 3, subfamily A1)
- Amdhd1 (amidohydrolase domain containing 1)
- Aoc1 (amine oxidase, copper-containing 1)
- Carnmt1 (carnosine N-methyltransferase 1)
- Carns1 (carnosine synthase 1)
- Cndp1 (carnosine dipeptidase 1)
- Cndp2 (CNDP dipeptidase 2)
- Ftcd (formiminotransferase cyclodeaminase)
- Hal (histidine ammonia lyase)
- Hars1 (histidyl-tRNA synthetase 1)
- Hars2 (histidyl-tRNA synthetase 2)
- Hdc (histidine decarboxylase)
- Hnmt (histamine N-methyltransferase)
- Maoa (monoamine oxidase A)
- Prmt3 (protein arginine N-methyltransferase 3)
- Uroc1 (urocanase domain containing 1)
